TAF7
Homo sapiens, miEAA, TransmiR Transcription factors precursor

microRNAs (192):
hsa-mir-762, hsa-mir-6844, hsa-mir-6866, hsa-mir-4639, hsa-mir-6807, hsa-mir-4522, hsa-mir-4775, hsa-mir-7976, hsa-mir-6802, hsa-mir-3615, hsa-mir-1302-2, hsa-mir-1304, hsa-mir-6747, hsa-mir-6728, hsa-mir-6755, hsa-mir-2355, hsa-mir-6125, hsa-mir-586, hsa-mir-3138, hsa-mir-3146, hsa-mir-4512, hsa-mir-6516, hsa-mir-6515, hsa-mir-4449, hsa-mir-6529,
hsa-mir-10394, hsa-mir-3133, hsa-mir-555, hsa-mir-623, hsa-mir-5688, hsa-mir-7705, hsa-mir-559, hsa-mir-3652, hsa-mir-7-3, hsa-mir-4804, hsa-mir-4771-2, hsa-mir-6827, hsa-mir-3942, hsa-mir-6849, hsa-mir-1233-2, hsa-mir-4666a, hsa-mir-6835, hsa-mir-1251, hsa-mir-107, hsa-mir-3198-2, hsa-mir-1289-1, hsa-mir-6739, hsa-mir-6762, hsa-mir-302c, hsa-mir-3190,
hsa-mir-939, hsa-mir-612, hsa-mir-4448, hsa-mir-3115, hsa-mir-3184, hsa-mir-658, hsa-mir-3675, hsa-mir-5006, hsa-mir-1226, hsa-mir-625, hsa-mir-548d-1, hsa-mir-4676, hsa-mir-1825, hsa-mir-4727, hsa-mir-1270, hsa-mir-663a, hsa-mir-7111, hsa-mir-3143, hsa-mir-6805, hsa-mir-6848, hsa-mir-6850, hsa-mir-21, hsa-mir-659, hsa-mir-5011, hsa-mir-1281,
hsa-mir-3175, hsa-mir-302b, hsa-mir-4999, hsa-mir-17, hsa-mir-5087, hsa-mir-2467, hsa-mir-423, hsa-mir-499a, hsa-mir-6766, hsa-mir-3614, hsa-mir-7-1, hsa-mir-8075, hsa-mir-3913-1, hsa-mir-1302-3, hsa-mir-629, hsa-mir-1301, hsa-mir-8072, hsa-mir-1302-11, hsa-mir-4503, hsa-mir-4440, hsa-mir-302a, hsa-mir-9898, hsa-mir-302d, hsa-mir-7845, hsa-mir-6782,
hsa-mir-940, hsa-mir-153-1, hsa-mir-616, hsa-mir-1233-1, hsa-mir-6819, hsa-mir-4441, hsa-mir-25, hsa-mir-10392, hsa-mir-198, hsa-mir-3064, hsa-mir-1293, hsa-mir-92a-1, hsa-mir-6784, hsa-mir-6839, hsa-mir-367, hsa-mir-19b-1, hsa-mir-5697, hsa-mir-4482, hsa-mir-4751, hsa-mir-422a, hsa-mir-632, hsa-mir-6859-1, hsa-mir-3153, hsa-mir-3193, hsa-mir-339,
hsa-mir-6859-3, hsa-mir-4485, hsa-mir-4651, hsa-mir-6895, hsa-mir-1292, hsa-mir-3917, hsa-mir-6077, hsa-mir-6514, hsa-mir-935, hsa-mir-30e, hsa-mir-1248, hsa-mir-3145, hsa-mir-4782, hsa-mir-5094, hsa-mir-761, hsa-mir-5188, hsa-mir-30c-1, hsa-mir-2116, hsa-mir-1234, hsa-mir-5001, hsa-mir-6832, hsa-mir-10396a, hsa-let-7g, hsa-mir-1288, hsa-mir-4755,
hsa-mir-554, hsa-mir-148b, hsa-mir-943, hsa-mir-103a-2, hsa-mir-6070, hsa-mir-3913-2, hsa-mir-6732, hsa-mir-1273c, hsa-mir-6804, hsa-mir-3912, hsa-mir-6825, hsa-mir-19a, hsa-mir-571, hsa-mir-3662, hsa-mir-6797, hsa-mir-20a, hsa-mir-6801, hsa-mir-106b, hsa-mir-320a, hsa-mir-3191, hsa-mir-636, hsa-mir-4754, hsa-mir-18a, hsa-mir-3684, hsa-mir-6803,
hsa-mir-4774, hsa-mir-93, hsa-mir-4735, hsa-mir-3648-2, hsa-mir-6877, hsa-mir-5009, hsa-mir-8086, hsa-mir-4723, hsa-mir-4519, hsa-mir-548aw, hsa-mir-6894, hsa-mir-1302-10, hsa-mir-1291, hsa-mir-4738, hsa-mir-3677, hsa-mir-1909, hsa-mir-5047
